animal organ formation
Rattus norvegicus, Gene Ontology annotations

The process pertaining to the initial formation of an animal organ from unspecified parts. The process begins with the specific processes that contribute to the appearance of the discrete structure, such as inductive events, and ends when the structural rudiment of the organ is recognizable, such as a condensation of mesenchymal cells into the organ rudiment. Organs are a natural part or structure in an animal or a plant, capable of performing some special action (termed its function), which is essential to the life or well-being of the whole. The heart and lungs are organs of animals, and the petal and leaf are organs of plants. In animals the organs are generally made up of several tissues, one of which usually predominates, and determines the principal function of the organ.

Identifier: GO:0048645
Parent terms: is a anatomical structure formation involved in morphogenesis; part of animal organ morphogenesis
Child terms with annotated genes: specification of animal organ identity (18); formation of animal organ boundary (1); primary lung bud formation (2); trachea formation (7); prostatic bud formation (4); heart formation (17)
Aspect: biological process
Evidence codes: ISO sequence orthology

Genes annotated directly: acts upstream of or within, ISO (7):
Ar Fgf10 Gata6 Hoxa3 Nkx3-2 Shh Tlx1

Further genes annotated to more specific terms (34):
Axin2, Bmp4, Bmpr1a, Ctnnb1, Emp2, Ext1, Folr1, Foxh1, Gli2, Gli3, Hhex, Ift88, Isl1, Lrp2, Map2k1, Map2k2, Mapk1, Mapk3, Mef2c, Mesp1, Nog, Ntf4, Pax2, Pax3, Pax8,
Rbm20, Rbpj, Rdh10, Smarcd3, Tbr1, Tgfbr2, Tp63, Wnt11, Wnt5a
